Schuurs-Hoeijmakers syndrome
Homo sapiens, Orphanet rare diseases and associated genes

A rare genetic neurodevelopmental disorder characterized by mild-to-moderate intellectual disability, motor and speech delay, and characteristic craniofacial features. Other features might include hypotonia, seizures, feeding difficulties, autism spectrum disorder, and sleep disturbances. Congenital anomalies, including cardiac, ocular, cerebral, and genitourinary defects, may also be observed.

Identifier: ORPHA:329224
Parent terms: is a Multiple congenital anomalies/dysmorphic syndrome-intellectual disability; is a Genetic multiple congenital anomalies/dysmorphic syndrome-intellectual disability

Associated genes (1):
- PACS1 (phosphofurin acidic cluster sorting protein 1): disease-causing germline mutation(s) (gain of function), PMID:23159249
